cataract 41
Homo sapiens, Rat Genome Database disease ontology annotations

A cataract that has material basis in heterozygous mutation in the WFS1 gene on chromosome 4p16.

Identifier: DOID:0110241
Synonyms: Cataract 41, Congenital Nuclear Type; Cataract, Nuclear Total; CTRCT41
Parent terms: is a autosomal dominant disease; is a cataract
Evidence codes: IAGP association of genotype and phenotype

Genes annotated directly (1):
- WFS1 (wolframin ER transmembrane glycoprotein): IAGP from ClinVar; IAGP from OMIM; IAGP from ClinVar PMID:10521293; 26 more
